Disease: hereditary spastic paraplegia 64
Species: Danio rerio
Database: Alliance of Genome Resources disease annotations
Description: A hereditary spastic paraplegia that has material basis in mutation in the ENTPD1 gene on chromosome 10q24.
Identifier: DOID:0110815
Synonyms: autosomal recessive spastic paraplegia 64; autosomal recessive spastic paraplegia type 64; SPG64
Parent terms: is a autosomal recessive disease; is a hereditary spastic paraplegia
Evidence codes: IEA electronic annotation

Associated genes (1):
- entpd1 (ectonucleoside triphosphate diphosphohydrolase 1): implicated via orthology, IEA based on ENTPD1 (Hsa)
